Organism: Homo sapiens
Source: Enrichr library Rare Diseases GeneRIF Gene Lists
Set type: genes associated with a disease
Resource: https://www.ncbi.nlm.nih.gov/gene/about-generif

Genes (129):
JAK2 CYP2C9 TET2 ATP6AP2 IGFBP7 EFCAB7 IL22 BECN1 TLR2 EVC HNF1B PPP1R1B KDM6B MSH2 WRN CCR2 PCDH19 MTOR AR MIF HLA-A MAP2K5 NLRP3 KCNJ2 PNPLA6
CYP2J2 IL10RA ANGPTL2 AGER MMP9 HMGB1 BRPF1 SCN5A POLG SLC2A1 CD74 PACSIN2 NOS3 CISD2 NDUFAF2 TIMP1 CXCL12 MAPK14 MAP3K1 KCNH1 BRCC3 KIF15 CYFIP2 IGF1 RIGI
MKKS FBN1 JUN PMS2 BCL2L1 DDX11 IRF6 DRD2 DCT NPY ADIPOQ FMR1 FOS WASL EDNRA PKD1 LYST CD274 BLM APP ATP6V1B2 COL2A1 TP53 AFF2 PDCD1LG2
IL1B BCHE WFS1 BCL2 PDCD1 SLC2A3 SCN4A NFIX HLA-DRB1 TGFB1 BRAF TRPM3 HLA-G CYFIP1 BTBD9 MSH6 RIPK4 SLC6A1 DDX41 DRD3 MFSD2A TNF IL17A CCR5 VKORC1
UPF3B FOXF1 DEPDC5 SETBP1 GNAI3 PLEKHB1 KRAS HLA-E CHI3L1 REN HLA-B PAX2 UBB KARS1 HPRT1 MLH1 AHI1 GATA2 IL23A LMNA TUBB2B UGT1A1 SAMHD1 THRB MMP2
HBA2 EVC2 MEIS1 SLC6A4

Gene set: Nguyen syndrome
